DNA biosynthetic process
Mus musculus, Gene Ontology annotations

The biosynthetic process resulting in the formation of DNA.

Identifier: GO:0071897
Synonyms: DNA anabolism; DNA biosynthesis; DNA formation; DNA synthesis
Parent terms: is a DNA metabolic process; is a nucleic acid biosynthetic process
Child terms with annotated genes: DNA synthesis involved in DNA repair (19); RNA-templated DNA biosynthetic process (20); DNA synthesis involved in DNA replication (26)
Aspect: biological process
Evidence codes: IDA direct assay; IEA electronic annotation; IMP mutant phenotype; ISO sequence orthology

Genes annotated directly (11):
- Sphk1 (sphingosine kinase 1): acts upstream of or within, IMP PMID:23651497
- Lox (lysyl oxidase): acts upstream of or within, IMP PMID:19458888
- Pam16 (presequence translocase-asssociated motor 16): acts upstream of or within, IMP PMID:20719856
- Phb1 (prohibitin 1): acts upstream of or within, IMP PMID:18480465
- Pola1 (polymerase (DNA directed), alpha 1): involved in, ISO
- Pole (polymerase (DNA directed), epsilon): involved in, ISO; IEA
- Src (src proto-oncogene, non-receptor tyrosine kinase): involved in, ISO
- Pold2 (polymerase (DNA directed), delta 2, regulatory subunit): involved in, IDA PMID:11595739; IEA; ISO
- Smpd3 (sphingomyelin phosphodiesterase 3, neutral): acts upstream of or within, IMP PMID:23651497
- Pold3 (polymerase (DNA-directed), delta 3, accessory subunit): involved in, IDA PMID:11595739; ISO
- Pold1 (polymerase (DNA directed), delta 1, catalytic subunit): involved in, IDA PMID:11595739; ISO; IEA

Genes annotated directly: involved in, IEA (9):
- Pola2 (polymerase (DNA directed), alpha 2)
- Polb (polymerase (DNA directed), beta)
- Polg (polymerase (DNA directed), gamma)
- Polm (polymerase (DNA directed), mu)
- Lig1 (ligase I, DNA, ATP-dependent)
- Lig3 (ligase III, DNA, ATP-dependent)
- Lig4 (ligase IV, DNA, ATP-dependent)
- Polg2 (polymerase (DNA directed), gamma 2, accessory subunit)
- Dntt (deoxynucleotidyltransferase, terminal)

Genes annotated directly: involved in, IEA; ISO (5):
Polk, Poll, Rev1, Rev3l, Tert

Further genes annotated to more specific terms (52):
Gar1, Tep1, Pole2, Sycp3, Nhp2, Terf2, Polq, Fzr1, Wrn, Nop10, Rad50, Cdkn2d, Poln, Wrap53, Rrm1, Sirt1, Dkc1, Rrm2b, Cdk1, Trex1, Faap20, Polh, Primpol, Zbtb1, Hmbox1,
Poldip2, Parp10, Poli, Pot1a, Wrnip1, Rpa1, Tk1, Ptges3, Pcna, Xrcc5, Hrob, Mad2l2, Acd, Vcp, Tex12, Dtl, Sycp1, Rrm2, Pclaf, Pinx1, Sprtn, Spata22, Terf1, Cdk2, Terc,
Pot1b, Pold4
